Organism: Homo sapiens
Source: GenCC gene-disease validity submissions

Genes (1):
- ATP6V1C2 (ATPase H+ transporting V1 subunit C2): limited (autosomal recessive, PanelApp Australia) PMID:31959358

Disease: distal renal tubular acidosis
Identifier: MONDO:0015827
